# GOBP_SPERM_FLAGELLUM_ASSEMBLY

Organism: Mus musculus
Source: MSigDB 2026.2.Mm, GO biological process

sperm flagellum assembly

Members (74):
- Armc12 (armadillo repeat containing 12)
- Armc2 (armadillo repeat containing 2)
- Bbof1 (basal body orientation factor 1)
- Bbs2 (Bardet-Biedl syndrome 2)
- Bbs4 (Bardet-Biedl syndrome 4)
- Cabcoco1 (ciliary associated calcium binding coiled-coil 1)
- Ccdc146 (coiled-coil domain containing 146)
- Ccdc159 (coiled-coil domain containing 159)
- Ccdc181 (coiled-coil domain containing 181)
- Ccdc183 (coiled-coil domain containing 183)
- Ccdc188 (coiled-coil domain containing 188)
- Ccdc38 (coiled-coil domain containing 38)
- Cep128 (centrosomal protein 128)
- Cep131 (centrosomal protein 131)
- Cep70 (centrosomal protein 70)
- Cep78 (centrosomal protein 78)
- Cfap119 (cilia and flagella associated protein 119)
- Cfap157 (cilia and flagella associated protein 157)
- Cfap20 (cilia and flagella associated protein 20)
- Cfap206 (cilia and flagella associated protein 206)
- Cfap43 (cilia and flagella associated protein 43)
- Cfap44 (cilia and flagella associated protein 44)
- Cfap47 (cilia and flagella associated protein 47)
- Cfap53 (cilia and flagella associated protein 53)
- Cfap54 (cilia and flagella associated protein 54)
- Cfap57 (cilia and flagella associated protein 57)
- Cfap58 (cilia and flagella associated protein 58)
- Cfap61 (cilia and flagella associated protein 61)
- Cfap65 (cilia and flagella associated protein 65)
- Cfap69 (cilia and flagella associated protein 69)
- Cfap70 (cilia and flagella associated protein 70)
- Cfap97d1 (CFAP97 domain containing 1)
- Dnah1 (dynein, axonemal, heavy chain 1)
- Dnah12 (dynein, axonemal, heavy chain 12)
- Dnah3 (dynein, axonemal, heavy chain 3)
- Dnah7a (dynein, axonemal, heavy chain 7A)
- Dnah7b (dynein, axonemal, heavy chain 7B)
- Dnah7c (dynein, axonemal, heavy chain 7C)
- Dnali1 (dynein, axonemal, light intermediate polypeptide 1)
- Dnhd1 (dynein heavy chain domain 1)
- Drc1 (dynein regulatory complex subunit 1)
- Drc7 (dynein regulatory complex subunit 7)
- Dzip1 (DAZ interacting protein 1)
- Fsip2 (fibrous sheath-interacting protein 2)
- Gk2 (glycerol kinase 2)
- Ift81 (intraflagellar transport 81)
- Ift88 (intraflagellar transport 88)
- Iqcg (IQ motif containing G)
- Iqcn (IQ motif containing N)
- Klc3 (kinesin light chain 3)
- Lrrc46 (leucine rich repeat containing 46)
- Meig1 (meiosis expressed gene 1)
- Misfa (mitochondrial sheath formation associated)
- Mns1 (meiosis-specific nuclear structural protein 1)
- Mycbpap (MYCBP associated protein)
- Neurl1a (neuralized E3 ubiquitin protein ligase 1A)
- Nsun7 (NOL1/NOP2/Sun domain family, member 7)
- Pdcl2 (phosducin-like 2)
- Pfn4 (profilin family, member 4)
- Pla2g3 (phospholipase A2, group III)
- Poc1b (POC1 centriolar protein B)
- Rsph6a (radial spoke head 6 homolog A (Chlamydomonas))
- Spag16 (sperm associated antigen 16)
- Spag6l (sperm associated antigen 6-like)
- Spef2 (sperm flagellar 2)
- Tbc1d21 (TBC1 domain family, member 21)
- Tpgs1 (tubulin polyglutamylase complex subunit 1)
- Ttc12 (tetratricopeptide repeat domain 12)
- Ttll1 (tubulin tyrosine ligase-like 1)
- Ttll5 (tubulin tyrosine ligase-like family, member 5)
- Ube2b (ubiquitin-conjugating enzyme E2B)
- Vdac3 (voltage-dependent anion channel 3)
- Yif1b (Yip1 interacting factor homolog B (S. cerevisiae))
- Zmynd12 (zinc finger, MYND domain containing 12)

Exact source: GO:0120316
